GO term: synaptic transmission, cholinergic
Species: Rattus norvegicus
Database: Gene Ontology annotations
Description: The vesicular release of acetylcholine from a presynapse, across a chemical synapse, the subsequent activation of dopamine receptors at the postsynapse of a target cell (neuron, muscle, or secretory cell) and the effects of this activation on the postsynaptic membrane potential and ionic composition of the postsynaptic cytosol. This process encompasses both spontaneous and evoked release of neurotransmitter and all parts of synaptic vesicle exocytosis. Evoked transmission starts with the arrival of an action potential at the presynapse.
Identifier: GO:0007271
Synonyms: cholinergic synaptic transmission
Parent terms: is a chemical synaptic transmission
Aspect: biological process
Evidence codes: IBA biological aspect of ancestor; IDA direct assay; IEA electronic annotation; IGI genetic interaction; IMP mutant phenotype; ISO sequence orthology; ISS sequence or structural similarity; TAS traceable author statement

Genes annotated directly (15):
- Lynx1 (Ly6/neurotoxin 1): acts upstream of or within, ISO
- Chrna3 (cholinergic receptor nicotinic alpha 3 subunit): acts upstream of or within, ISO | involved in, IBA
- Ric3 (RIC3 acetylcholine receptor chaperone): acts upstream of or within, IGI with UniProtKB:Q9GZZ6 PMID:18420419 | involved in, IBA
- Chrnb2 (cholinergic receptor nicotinic beta 2 subunit): involved in, IMP PMID:12754307; ISS; IBA; ISO
- Chrna7 (cholinergic receptor nicotinic alpha 7 subunit): acts upstream of or within, ISO | involved in, IMP PMID:15044058; IDA PMID:17510177; IBA; IEA; 1 more
- Slc5a7 (solute carrier family 5 member 7): acts upstream of or within, ISO | involved in, IBA
- Chrnb1 (cholinergic receptor nicotinic beta 1 subunit): involved in, IBA; IEA; ISO
- Adora2a (adenosine A2a receptor): involved in, IMP PMID:15297571
- Anxa9 (annexin A9): involved in, IEA
- Lypd1 (Ly6/Plaur domain containing 1): acts upstream of or within, ISO
- Chrna10 (cholinergic receptor nicotinic alpha 10 subunit): involved in, TAS PMID:12117536; IBA
- Chrne (cholinergic receptor nicotinic epsilon subunit): involved in, IBA; ISO
- Rapsn (receptor-associated protein of the synapse): acts upstream of or within, ISO | involved in, IBA
- Chrm3 (cholinergic receptor, muscarinic 3): acts upstream of or within, ISO
- Chrna4 (cholinergic receptor nicotinic alpha 4 subunit): acts upstream of or within, ISO | involved in, IMP PMID:15026122; IDA PMID:22593584; IDA PMID:9882698; ISS; 2 more

Genes annotated directly: involved in, IBA (9):
Chrna1, Chrna2, Chrna5, Chrna6, Chrna9, Chrnb3, Chrnb4, Chrnd, Chrng
